Set: PMC5166524-jcav07p2165.nxml--BRAF BRAF
Species: Homo sapiens
Database: Enrichr library Rummagene kinases
Study: PMC5166524
Set type: gene sets mined from supplementary tables of open-access papers
Resource: https://rummagene.com/

Genes (20):
NOTCH1, FAS, MET, MDM2, MTOR, TP53, KRAS, IGF2, NRAS, RET, FGFR1, VEGFD, ERBB2, HRAS, IGF1, KDR, PIK3CA, EGFR, FLT4, KIT
